# chemokine (C-C motif) ligand 19 binding

Organism: Canis lupus familiaris
Source: Gene Ontology annotations
Aspect: molecular function
Evidence codes: IBA biological aspect of ancestor; IEA electronic annotation

Binding to chemokine (C-C motif) ligand 19.

Genes annotated directly (1):
- CCR7 (C-C motif chemokine receptor 7): enables, IBA; IEA

Identifier: GO:0035757
Synonyms: CCL19 binding
Parent terms: is a C-C chemokine binding
